# potassium channel activator activity

Organism: Canis lupus familiaris
Source: Gene Ontology annotations
Aspect: molecular function
Evidence codes: IBA biological aspect of ancestor; IEA electronic annotation

Binds to and increases the activity of a potassium channel, resulting in its opening.

Genes annotated directly (5):
- LRRC26 (leucine rich repeat containing 26): enables, IBA; IEA
- LRRC38 (leucine rich repeat containing 38): enables, IEA
- LRRC52 (leucine rich repeat containing 52): enables, IBA; IEA
- LRRC55 (leucine rich repeat containing 55): enables, IBA; IEA
- NRROS (negative regulator of reactive oxygen species): enables, IBA

Identifier: GO:0099104
Parent terms: is a potassium channel regulator activity; is a channel activator activity
